Organism: Mus musculus
Source: Mouse Genome Informatics, Mammalian Phenotype annotations of single-gene genotypes

Genes whose perturbation gives this phenotype (6):
- Hbegf (heparin-binding EGF-like growth factor): Hbegf<tm4Mek>/Hbegf<tm4Mek> PMID:20530548; Hbegf<tm1.1Mek>/Hbegf<tm1.1Mek> PMID:20530548; Hbegf<tm2Mek>/Hbegf<tm2Mek> PMID:20530548
- Lrp1 (low density lipoprotein receptor-related protein 1): Lrp1<b2b1554Clo>/Lrp1<b2b1554Clo>
- Ntf3 (neurotrophin 3): Ntf3<tm1Par>/Ntf3<tm1Par> PMID:8841198
- Tfap2a (transcription factor AP-2, alpha): Tfap2a<tm1Hsv>/Tfap2a<tm1Hsv> PMID:11744375; Tfap2a<tm1.1Hsv>/Tfap2a<tm1.1Hsv> PMID:11744375
- Tgfb2 (transforming growth factor, beta 2): Tgfb2<tm1Doe>/Tgfb2<tm1Doe> PMID:11390347
- Zfpm2 (zinc finger protein, multitype 2): Zfpm2<tm1Jml>/Zfpm2<tm1Jml> PMID:10888889

Further genes annotated to more specific terms (110):
- Ackr3 (atypical chemokine receptor 3)
- Actn2 (actinin alpha 2)
- Adam17 (a disintegrin and metallopeptidase domain 17)
- Adam19 (ADAM metallopeptidase domain 19)
- Adamts19 (ADAM metallopeptidase with thrombospondin type 1 motif 19)
- Anks6 (ankyrin repeat and sterile alpha motif domain containing 6)
- b2b1117Clo
- b2b1297Clo
- b2b1432Clo
- b2b1580Clo
- b2b191Clo
- b2b1929Clo
- b2b1941Clo
- b2b2187Clo
- b2b246Clo
- b2b3077.2Clo
- b2b3077Clo
- b2b3121Clo
- b2b464Clo
- b2b635Clo
- b2b773Clo
- b2b999Clo
- B9d2 (B9 protein domain 2)
- Brd2 (bromodomain containing 2)
- Camsap3 (calmodulin regulated spectrin-associated protein family, member 3)
- Capza2 (capping actin protein of muscle Z-line subunit alpha 2)
- Cc2d2a (coiled-coil and C2 domain containing 2A)
- Chst11 (carbohydrate sulfotransferase 11)
- Chtop (chromatin target of PRMT1)
- Cirsr (corepressor of RBPJ and splicing regulator)
- Col4a2 (collagen, type IV, alpha 2)
- Cplane1 (ciliogenesis and planar polarity effector 1)
- Cxcl16 (C-X-C motif chemokine ligand 16)
- Cxcr4 (C-X-C motif chemokine receptor 4)
- Cybb (cytochrome b-245, beta polypeptide)
- Cyfip2 (cytoplasmic FMR1 interacting protein 2)
- Cyp26b1 (cytochrome P450, family 26, subfamily b, polypeptide 1)
- D930028M14Rik (RIKEN cDNA D930028M14 gene)
- Dnah11 (dynein, axonemal, heavy chain 11)
- Dock1 (dedicator of cytokinesis 1)
- Efna1 (ephrin A1)
- Efnb2 (ephrin B2)
- Egfr (epidermal growth factor receptor)
- Egr2 (early growth response 2)
- Ehbp1l1 (EH domain binding protein 1-like 1)
- Eln (elastin)
- Ets1 (Ets proto-oncogene 1, transcription factor)
- Fgfrl1 (fibroblast growth factor receptor-like 1)
- Foxc1 (forkhead box C1)
- Fuz (fuzzy planar cell polarity protein)
- Galnt1 (polypeptide N-acetylgalactosaminyltransferase 1)
- Gata4 (GATA binding protein 4)
- Gata5 (GATA binding protein 5)
- Gja1 (gap junction protein, alpha 1)
- H13 (histocompatibility 13)
- Hdp1
- Hectd1 (HECT domain E3 ubiquitin protein ligase 1)
- Hey2 (hairy/enhancer-of-split related with YRPW motif 2)
- Hhex (hematopoietically expressed homeobox)
- Hoxa1 (homeobox A1)
- Hoxa3 (homeobox A3)
- Hras (Hras proto-oncogene, GTPase)
- Hspg2 (perlecan (heparan sulfate proteoglycan 2))
- Idua (iduronidase, alpha-L)
- Invs (inversin)
- Kcnj8 (potassium inwardly-rectifying channel, subfamily J, member 8)
- Kctd15 (potassium channel tetramerisation domain containing 15)
- Kif15 (kinesin family member 15)
- Kl (klotho)
- Klf3 (Kruppel-like transcription factor 3 (basic))
- Kras (Kras proto-oncogene, GTPase)
- Ltap1 (lipid transport auxiliary protein 1)
- Matr3 (matrin 3)
- Megf8 (multiple EGF-like-domains 8)
- Mgp (matrix Gla protein)
- Mospd3 (motile sperm domain containing 3)
- Mus81 (MUS81 structure-specific endonuclease subunit)
- Myh10 (myosin, heavy polypeptide 10, non-muscle)
- Nfatc1 (nuclear factor of activated T cells, cytoplasmic, calcineurin dependent 1)
- Nkx2-5 (NK2 homeobox 5)
- Nos3 (nitric oxide synthase 3, endothelial cell)
- Notch1 (notch 1)
- Ntrk3 (neurotrophic tyrosine kinase, receptor, type 3)
- Pcdha9 (protocadherin alpha 9)
- Pdlim3 (PDZ and LIM domain 3)
- Phc1 (polyhomeotic 1)
- Pierce1 (piercer of microtubule wall 1)
- Plce1 (phospholipase C, epsilon 1)
- Prdm1 (PR domain containing 1, with ZNF domain)
- Prmt7 (protein arginine N-methyltransferase 7)
- Prrc2b (proline-rich coiled-coil 2B)
- Rbpj (recombination signal binding protein for immunoglobulin kappa J region)
- Setd5 (SET domain containing 5)
- Sh3pxd2a (SH3 and PX domains 2A)
- Slc5a7 (solute carrier family 5 (choline transporter), member 7)
- Smad6 (SMAD family member 6)
- Sos1 (SOS Ras/Rac guanine nucleotide exchange factor 1)
- Spp1 (secreted phosphoprotein 1)
- Ssr2 (signal sequence receptor, beta)
- Tcf7l2 (transcription factor 7 like 2, T cell specific, HMG box)
- Tnf (tumor necrosis factor)
- Trappc9 (trafficking protein particle complex 9)
- Trim45 (tripartite motif-containing 45)
- Trip11 (thyroid hormone receptor interactor 11)
- Tulp4 (TUB like protein 4)
- Vgll4 (vestigial like family member 4)
- Wdpcp (WD repeat containing planar cell polarity effector)
- Wrn (Werner syndrome RecQ like helicase)
- Xlch
- Xpnpep1 (X-prolyl aminopeptidase (aminopeptidase P) 1, soluble)

Phenotype: abnormal heart ventricle outflow tract morphology
any structural anomaly of the superior portion of the ventricles of the heart through which blood flows into the arteries
Identifier: MP:0010224
Synonyms: abnormal outflow part of ventricle morphology; abnormal outflow path of ventricle morphology; abnormal outflow tract of ventricle morphology
Parent terms: is a abnormal heart ventricle morphology
Child terms with annotated genes: abnormal heart right ventricle outflow tract morphology (66); abnormal heart left ventricle outflow tract morphology (81)
